# Abnormal circulating metabolite concentration

Organism: Homo sapiens
Source: Human Phenotype Ontology gene annotations
Further genes annotated only to more specific terms: 1450

An abnormal level of an analyte measured in the blood.

Genes with this phenotype in their diseases (9):
- CMPK2 (cytidine/uridine monophosphate kinase 2): Bilateral striopallidodentate calcinosis (ORPHA:1980)
- JAM2 (junctional adhesion molecule 2): Bilateral striopallidodentate calcinosis (ORPHA:1980)
- MYORG (myogenesis regulating glycosidase): Bilateral striopallidodentate calcinosis (ORPHA:1980)
- NAA60 (N-alpha-acetyltransferase 60, NatF catalytic subunit): Bilateral striopallidodentate calcinosis (ORPHA:1980)
- PDGFB (platelet derived growth factor subunit B): Bilateral striopallidodentate calcinosis (ORPHA:1980)
- PDGFRB (platelet derived growth factor receptor beta): Bilateral striopallidodentate calcinosis (ORPHA:1980)
- RRP12 (ribosomal RNA processing 12 homolog): Bilateral striopallidodentate calcinosis (ORPHA:1980)
- SLC20A2 (solute carrier family 20 member 2): Bilateral striopallidodentate calcinosis (ORPHA:1980)
- XPR1 (xenotropic and polytropic retrovirus receptor 1): Bilateral striopallidodentate calcinosis (ORPHA:1980)

Identifier: HP:0032180
Parent terms: is a Abnormality of metabolism/homeostasis
Child terms with annotated genes: Abnormal circulating vitamin concentration (88); Increased level of propylene glycol in blood (1); Abnormal circulating organic compound concentration (1424)
